DSIF complex
Danio rerio, Gene Ontology annotations

A heterodimeric protein complex formed of Spt4 and Spt5 proteins which is expressed in eukaryotes from yeast to man. DSIF is an inhibitory elongation factor that promotes RNA polymerase II transcriptional pausing, but can also stimulate transcriptional elongation under certain conditions, and may play a role in RNA processing via its physical association with mRNA capping enzymes.

Identifier: GO:0032044
Synonyms: 5,6-Dichloro-1-beta-D-ribofuranosylbenzimidazole sensitivity inducing factor complex; DRB sensitivity inducing factor complex; Spt4-Spt5 complex; Spt5-Spt4 complex
Parent terms: is a transcription elongation factor complex
Aspect: cellular component
Evidence codes: IBA biological aspect of ancestor; ISS sequence or structural similarity

Genes annotated directly (2):
- supt5h (SPT5 homolog, DSIF elongation factor subunit): part of, ISS; IBA
- supt4h1 (SPT4 homolog, DSIF elongation factor subunit): part of, ISS; IBA
